GO0006297 nucleotide excision repair dna gap filling
Mus musculus, miEAA, miRWalk GO mature

microRNAs (2):
mmu-miR-362-5p, mmu-miR-15a-5p
